# CAMK1D (calcium/calmodulin dependent protein kinase ID)

Organism: Homo sapiens
Source: KEA3, PhosphoNetworks.rawKSI library
Content: substrates found on protein microarrays (PhosphoNetworks)

Substrates (71):
PDS5A, CTTN, ZNF630, CIAO1, MDFI, DAZAP1, FIP1L1, SSX3, ACAP2, SMUG1, NUP133, HSFX1, TSC22D3, PTGER3, RET, HCLS1, VHL, SFMBT1, MDM4, NOL7, SRF, HPCA, MAGEA9, CHEK2, GPBP1L1,
MYRF, RBM17, NEUROD1, ZBTB44, SOX30, PHB2, KCNIP1, PRKACA, EIF4H, MLX, SOX10, CSRP3, AIRIM, MAX, TEAD3, NOC2L, RXRG, CNOT10, NRIP2, SMAD3, ASAP3, CRIP2, CXXC1, TSC22D4, ARHGAP20,
MXD1, NCBP2, POP7, HMGN3, ZIC4, PPP1R13L, VAMP4, KHDRBS2, EYA2, ORC1, ABI2, ZNF606, NFATC4, FEV, CNOT6, NUP107, CSAG2, TERF2IP, CSNK2A2, PRDM1, ZHX1
